positive regulation of mRNA metabolic process
Gallus gallus, Gene Ontology annotations

Any process that activates or increases the frequency, rate or extent of mRNA metabolic process.

Identifier: GO:1903313
Synonyms: positive regulation of mRNA metabolism; up regulation of mRNA metabolic process; up regulation of mRNA metabolism; up-regulation of mRNA metabolic process; up-regulation of mRNA metabolism; upregulation of mRNA metabolic process
Parent terms: is a positive regulation of RNA metabolic process; is a regulation of mRNA metabolic process
Regulates: positively regulates mRNA metabolic process
Child terms with annotated genes: positive regulation of mRNA processing (9); positive regulation of mRNA catabolic process (65)
Aspect: biological process
Evidence codes: IEA electronic annotation

Genes annotated directly (1):
- UPF1 (UPF1, RNA helicase and ATPase): involved in, IEA

Further genes annotated to more specific terms (72):
- RBM24 (RNA binding motif protein 24)
- DND1 (DND microRNA-mediated repression inhibitor 1)
- DHX36 (DEAH-box helicase 36)
- FXR1 (FMR1 autosomal homolog 1)
- NANOS1 (nanos C2HC-type zinc finger 1)
- DCP2 (decapping mRNA 2)
- FTO (FTO, alpha-ketoglutarate dependent dioxygenase)
- CNOT8 (CCR4-NOT transcription complex subunit 8)
- ZFP36L2 (ZFP36 like 2 zinc finger CCCH-type)
- THRAP3 (thyroid hormone receptor associated protein 3)
- TRIM71 (tripartite motif containing 71)
- YTHDF1 (YTH N6-methyladenosine RNA binding protein 1)
- EIF4ENIF1 (eukaryotic translation initiation factor 4E nuclear import factor 1)
- RC3H2 (ring finger and CCCH-type domains 2)
- RC3H1 (ring finger and CCCH-type domains 1)
- CDC73 (cell division cycle 73)
- ZC3H12B (zinc finger CCCH-type containing 12B)
- AGO2 (argonaute 2, RISC catalytic component)
- ZC3H12C (zinc finger CCCH-type containing 12C)
- PNPT1 (polyribonucleotide nucleotidyltransferase 1)
- ZCCHC6 (zinc finger CCHC-type containing 6)
- HELZ (helicase with zinc finger)
- TRA2B (transformer 2 beta homolog)
- ZC3H12D (zinc finger CCCH-type containing 12D)
- RIDA (reactive intermediate imine deaminase A homolog)
- AGO3 (argonaute 3, RISC catalytic component)
- TNRC6C (trinucleotide repeat containing 6C)
- PAN2 (PAN2 poly(A) specific ribonuclease subunit)
- PRDX6 (peroxiredoxin 6)
- YTHDF3 (YTH N6-methyladenosine RNA binding protein 3)
- CNOT9 (CCR4-NOT transcription complex subunit 9)
- PIWIL1 (piwi like RNA-mediated gene silencing 1)
- ZC3H12A (zinc finger CCCH-type containing 12A)
- PAN3 (poly(A) specific ribonuclease subunit PAN3)
- ZCCHC11 (zinc finger CCHC-type containing 11)
- NUP98 (nucleoporin 98)
- CELF4 (CUGBP Elav-like family member 4)
- SNW1 (SNW domain containing 1)
- METTL16 (methyltransferase like 16)
- DCPS (decapping enzyme, scavenger)
- CPEB3 (cytoplasmic polyadenylation element binding protein 3)
- CNOT4 (CCR4-NOT transcription complex subunit 4)
- A0A8V0YHR3
- DCP1A (decapping mRNA 1A)
- ZFP36L1 (ZFP36 like 1 zinc finger CCCH-type)
- DIS3L2 (DIS3 like 3'-5' exoribonuclease 2)
- PNLDC1 (PARN like, ribonuclease domain containing 1)
- GIGYF2 (GRB10 interacting GYF protein 2)
- METTL14 (methyltransferase like 14)
- PABPN1L (poly(A) binding protein nuclear 1 like, cytoplasmic)
- SAMD4A (sterile alpha motif domain containing 4A)
- PLEKHN1 (pleckstrin homology domain containing, family N member 1)
- YTHDF2 (YTH domain family, member 2)
- CNOT1 (CCR4-NOT transcription complex subunit 1)
- PDE12 (phosphodiesterase 12)
- PUM1 (pumilio RNA binding family member 1)
- PRR5L (proline rich 5 like)
- PATL2 (PAT1 homolog 2)
- RPS6KB1 (ribosomal protein S6 kinase B1)
- LSM1 (LSM1 homolog, mRNA degradation associated)
- ALKBH5 (alkB, alkylation repair homolog 5 (E. coli))
- KHSRP (KH-type splicing regulatory protein)
- DCP1B (decapping mRNA 1B)
- NOCT (nocturnin)
- PATL1 (PAT1 homolog 1, processing body mRNA decay factor)
- QKI (QKI, KH domain containing RNA binding)
- TARDBP (TAR DNA binding protein)
- TNRC6A (trinucleotide repeat containing 6A)
- MOV10 (Mov10 RISC complex RNA helicase)
- ZAP1 (zinc finger antiviral protein 1)
- CNOT7 (CCR4-NOT transcription complex subunit 7)
- PARN (poly(A)-specific ribonuclease)
